# RMI2

Organism: Homo sapiens
Source: miEAA, miRTarBase mature

microRNAs (6):
- hsa-miR-3190-3p
- hsa-miR-3616-5p
- hsa-miR-4480
- hsa-miR-4795-5p
- hsa-miR-548at-5p
- hsa-miR-573
